microRNA set: mir-1912
Organism: Mus musculus
Source: miEAA, miRBase Family precursor

microRNAs (1):
- mmu-mir-1912
